Organism: Homo sapiens
Source: Enrichr library UK Biobank GWAS v1
Set type: genes mapped to variants associated with a trait
Resource: https://www.ukbiobank.ac.uk/tag/gwas/

Genes (24):
ADCY3, AIG1, BTN3A1, CDKN2C, CWC27, DIPK2B, EBF2, EFEMP1, ELN, HAND2, LHX2, LYPLAL1, MAP2K4, MSX1, NOTCH4, OR12D3, OR2B2, ROBO1, RTL9, SLC30A10, SRPX, TRIM27, VGLL2, WT1

Set: Hernia K11 HERNIA
